Organism: Macaca mulatta
Source: Gene Ontology annotations
Aspect: biological process
Further genes annotated only to more specific terms: 2239
Evidence codes: IBA biological aspect of ancestor; IEA electronic annotation; ISS sequence or structural similarity

Genes annotated directly (2):
- MCHR1 (melanin concentrating hormone receptor 1): involved in, IEA; ISS
- GDPGP1 (GDP-D-glucose phosphorylase 1): involved in, IBA; IEA

Genes annotated directly: involved in, IEA (42):
AGER, ALOX5, APOA4, APOD, ARG1, BCL2L1, BCL3, C12orf5, CCND2, CSF1R, CUL3, DNAJA3, EIF2AK1, EPHA2, EPO, F7, F7C0Z6, HDAC6, HSPH1, HYOU1, IFNB1, IKBKE, IL1A, MAP1LC3C, MLH1,
MUTYH, NUDT15, P2RX4, PINK1, PRKCD, RASA3, REST, STXBP3, STXBP4, TIGAR, TMEFF2, UBA1, UBA7, UBD, UHRF1, WIPI2, YARS1

GO term: response to stress
Any process that results in a change in state or activity of a cell or an organism (in terms of movement, secretion, enzyme production, gene expression, etc.) as a result of a disturbance in organismal or cellular homeostasis, usually, but not necessarily, exogenous (e.g. temperature, humidity, ionizing radiation).
Identifier: GO:0006950
Parent terms: is a response to stimulus
Child terms with annotated genes: response to hypoxia (111); response to ischemia (12); muscle hypertrophy in response to stress (1); defense response (840); response to osmotic stress (31); response to oxidative stress (211); response to sterol depletion (10); response to heat (56); response to cold (19); response to wounding (214); negative regulation of translational initiation in response to stress (2); positive regulation of translational initiation in response to stress (2); cellular response to stress (1176); multicellular organismal response to stress (23); response to fluid shear stress (27); response to topologically incorrect protein (81); response to starvation (153); response to nitrosative stress (5); response to hydrostatic pressure (4); response to hyperoxia (2); response to caloric restriction (3); stress response to metal ion (19); stress response to acid chemical (2)
